# Glomerulopathy with fibronectin deposits 2

Organism: Homo sapiens
Source: Enrichr library Rare Diseases AutoRIF Gene Lists
Set type: genes associated with a disease
Resource: https://amp.pharm.mssm.edu/geneshot/

Genes (14):
- C3 (complement C3)
- CD46 (CD46 molecule)
- CD55 (CD55 molecule (Cromer blood group))
- CFHR5 (complement factor H related 5)
- COL4A3 (collagen type IV alpha 3 chain)
- COL4A4 (collagen type IV alpha 4 chain)
- COL4A5 (collagen type IV alpha 5 chain)
- CR2 (complement C3d receptor 2)
- CTNS (cystinosin, lysosomal cystine transporter)
- EGFR (epidermal growth factor receptor)
- FN1 (fibronectin 1)
- GALE (UDP-galactose-4-epimerase)
- HP (haptoglobin)
- PKD2 (polycystin 2, transient receptor potential cation channel)
